# voltage-gated sodium channel activity involved in AV node cell action potential

Organism: Macaca mulatta
Source: Gene Ontology annotations
Aspect: molecular function
Evidence codes: IEA electronic annotation

Enables the transmembrane transfer of a sodium ion by a voltage-gated channel through the plasma membrane of an AV node cardiac muscle cell contributing to the depolarization phase of an action potential. A voltage-gated channel is a channel whose open state is dependent on the voltage across the membrane in which it is embedded.

Genes annotated directly (1):
- SCN5A (sodium voltage-gated channel alpha subunit 5): enables, IEA

Identifier: GO:0086060
Synonyms: voltage-gated sodium channel activity involved in atrioventricular node cardiac muscle cell action potential; voltage-gated sodium channel activity involved in AV node cardiac muscle cell action potential
Parent terms: is a voltage-gated sodium channel activity involved in cardiac muscle cell action potential
